# saccule mesenchyme

Organism: Mus musculus
Source: Alliance of Genome Resources curated wild-type expression
Aspect: anatomical structure

Genes expressed here (6):
- Tex15 (testis expressed gene 15 meiosis and synapsis associated): (TS23, RNA in situ) PMID:21267068
- Lef1 (lymphoid enhancer binding factor 1): (TS21, RNA in situ) PMID:8223271; (TS22, RNA in situ) PMID:8223271
- Tgfa (transforming growth factor alpha): (TS23, RNA in situ) PMID:21267068
- Crym (crystallin, mu): (TS23, RNA in situ) PMID:21267068
- Aldh1a2 (aldehyde dehydrogenase family 1, subfamily A2): (TS22, RNA in situ) PMID:11472854
- Gata3 (GATA binding protein 3): (TS19, RNA in situ) PMID:15499560

Identifier: EMAPA:17291
Parent terms: is a vestibular component mesenchyme; part of saccule
